Organism: Mus musculus
Source: Enrichr library MGI Mammalian Phenotype Level 4 2024
Set type: genes associated with a phenotype
Resource: http://www.informatics.jax.org/

Genes (85):
- Actn4 (actinin alpha 4)
- Alms1 (ALMS1, centrosome and basal body associated)
- Ampd2 (adenosine monophosphate deaminase 2)
- Ano1 (anoctamin 1, calcium activated chloride channel)
- Apela (apelin receptor early endogenous ligand)
- Arhgdia (Rho GDP dissociation inhibitor alpha)
- C1galt1 (core 1 synthase, glycoprotein-N-acetylgalactosamine 3-beta-galactosyltransferase, 1)
- Ccni (cyclin I)
- Ccr1 (C-C motif chemokine receptor 1)
- Cd1d1 (CD1d1 antigen)
- Cd2ap (CD2-associated protein)
- Cdkn1a (cyclin dependent kinase inhibitor 1A)
- Cdkn1c (cyclin dependent kinase inhibitor 1C)
- Cfh (complement component factor h)
- Clcn5 (chloride channel, voltage-sensitive 5)
- Clic5 (chloride intracellular channel 5)
- Col4a3 (collagen, type IV, alpha 3)
- Col4a4 (collagen, type IV, alpha 4)
- Col4a5 (collagen, type IV, alpha 5)
- Corin (corin, serine peptidase)
- Crh (corticotropin releasing hormone)
- Cybb (cytochrome b-245, beta polypeptide)
- Cyp19a1 (cytochrome P450, family 19, subfamily a, polypeptide 1)
- Ddr1 (discoidin domain receptor family, member 1)
- Ercc1 (excision repair cross-complementing rodent repair deficiency, complementation group 1)
- Esr1 (estrogen receptor 1 (alpha))
- Fasl (Fas ligand)
- Fas (Fas cell surface death receptor)
- Fcgr2b (Fc receptor, IgG, low affinity IIb)
- Fermt1 (fermitin family member 1)
- Gadd45a (growth arrest and DNA-damage-inducible 45 alpha)
- Galnt11 (polypeptide N-acetylgalactosaminyltransferase 11)
- Gata5 (GATA binding protein 5)
- Gipc1 (GIPC PDZ domain containing family, member 1)
- Glis2 (GLIS family zinc finger 2)
- Gne (glucosamine (UDP-N-acetyl)-2-epimerase/N-acetylmannosamine kinase)
- HLA-DQB1
- Hprt1 (hypoxanthine phosphoribosyltransferase 1)
- Hpse2 (heparanase 2)
- Htr3a (5-hydroxytryptamine (serotonin) receptor 3A)
- Ido1 (indoleamine 2,3-dioxygenase 1)
- Ikzf3 (IKAROS family zinc finger 3)
- Kirrel1 (kirre like nephrin family adhesion molecule 1)
- Kit (Kit proto-oncogene receptor tyrosine kinase)
- Lama5 (laminin, alpha 5)
- Lamb2 (laminin, beta 2)
- Lcat (lecithin cholesterol acyltransferase)
- Lepr (leptin receptor)
- Lgmn (legumain)
- Lrp2 (low density lipoprotein receptor-related protein 2)
- Lrrk2 (leucine-rich repeat kinase 2)
- Magi2 (membrane associated guanylate kinase, WW and PDZ domain containing 2)
- Man2a1 (mannosidase 2, alpha 1)
- Mark2 (MAP/microtubule affinity regulating kinase 2)
- Mocs2 (molybdenum cofactor synthesis 2)
- Mgat2 (mannoside acetylglucosaminyltransferase 2)
- Mta2 (metastasis-associated gene family, member 2)
- Myo9a (myosin IXa)
- Ncf2 (neutrophil cytosolic factor 2)
- Nfe2l2 (nuclear factor, erythroid derived 2, like 2)
- Nphs1 (nephrosis 1, nephrin)
- Nphs2 (nephrosis 2, podocin)
- P4htm (prolyl 4-hydroxylase, transmembrane (endoplasmic reticulum))
- Pdgfb (platelet derived growth factor subunit B)
- Pik3c2a (phosphatidylinositol-4-phosphate 3-kinase catalytic subunit type 2 alpha)
- Prkdc (protein kinase, DNA activated, catalytic polypeptide)
- Ptprc (protein tyrosine phosphatase receptor type C)
- Rassf5 (Ras association (RalGDS/AF-6) domain family member 5)
- Rrm2b (ribonucleotide reductase M2 B (TP53 inducible))
- Rubcn (RUN domain and cysteine-rich domain containing, Beclin 1-interacting protein)
- Scarf1 (scavenger receptor class F, member 1)
- Scgb1a1 (secretoglobin, family 1A, member 1)
- Sdccag8 (serologically defined colon cancer antigen 8)
- Serpine1 (serine (or cysteine) peptidase inhibitor, clade E, member 1)
- Slc4a5 (solute carrier family 4, sodium bicarbonate cotransporter, member 5)
- Syk (spleen tyrosine kinase)
- Tgfb2 (transforming growth factor, beta 2)
- Tnfrsf13b (tumor necrosis factor receptor superfamily, member 13b)
- Tnip1 (TNFAIP3 interacting protein 1)
- Tns2 (tensin 2)
- Trim21 (tripartite motif-containing 21)
- Trpv1 (transient receptor potential cation channel, subfamily V, member 1)
- Was (Wiskott-Aldrich syndrome)
- Wt1 (WT1 transcription factor)
- Wtip (WT1 interacting protein)

Set: Increased Urine Protein Level MP:0002962
